Transcription factor: ZNF557 (zinc finger protein 557)
Species: Homo sapiens
Database: ChEA3 tissue library, hematopoietic
Content: genes co-expressed with the factor in samples of this tissue

Co-expressed genes (300):
SLITRK2, CAMK2B, AC006509.7, LRTM1, RP11-113I24.1, RP11-153F5.2, RP5-1193P9.2, CTB-147N14.7, AC006335.10, IGHVII-62-1, RP11-17E15.1, RP11-529J17.5, FXYD6P3, CT47A6, RP11-627K11.5, AC087651.1, AC005042.1, AC006499.9, AC007322.5, AC008622.1, AC008641.1, AC011380.1, AC012363.1, AC016734.1, AC018902.1,
AC022210.1, AC026449.1, AC055866.1, AC069499.1, AC073130.2, AC091304.1, AC098784.1, AC104581.1, AC105009.1, AC126407.1, AL049872.1, AL138751.1, AL158839.1, AL356135.1, AP001888.1, CR759815.1, CR847794.1, CT476828.15, CT476828.7, CT476828.8, CTD-2031P19.4, GU182354.5, GU182358.3, HCG19P, IGHD1-1,
IGHD1-14, IGHD1-20, IGHD1-26, IGHD1-7, IGHD1OR15-1A, IGHD1OR15-1B, IGHD2-21, IGHD4-11, IGHD4-17, IGHD4-23, IGHD4-4, IGHD4OR15-4A, IGHD4OR15-4B, IGHD5-12, IGHD5-18, IGHD5-24, IGHD5-5, IGHD5OR15-5A, IGHD5OR15-5B, IGHD6-13, IGHD6-19, IGHD6-25, IGHD6-6, IGHD7-27, IGHV1OR16-2,
IGHVIII-22-2, KRT18P53, NMTRS-TGA3-1, RP1-66C13.2, RP11-145M9.2, RP11-157B13.10, RP11-23E10.5, RP11-324E6.8, RP11-395E19.5, RP11-432M8.4, RP11-435I10.6, RP11-467N20.8, RP11-552E4.4, RP6-166C19.17, RP6-166C19.18, RP6-166C19.20, RP6-166C19.23, RPL41P5, TRBD1, TRDD1, TRDD2, TRDD3, TSPY16P, USP9YP22, USP9YP24,
WI2-1043J20.1, TSPY21P, GS1-388B5.8, AC063956.1, AC063956.2, CH17-184J24.5, RP11-483E23.12, RP11-536P16.11, AC087499.8, RP11-507A3.1, CTD-2057D4.2, RP13-177J6.1, RP13-177J6.2, TRAPPC2P9, RP11-105L10.1, RP1-37N7.7, ELOCP13, CTD-2579N5.4, TSPY18P, TSPY19P, CYP3A137P, RP11-485B17.12, RP11-42I10.3, CH17-223I5.7, DUX4L12,
KRTAP9-11P, AC010154.2, GU182354.3, AP000351.4, RP4-608O15.3, AC137527.2, KRTAP5-14P, RP11-790L1.3, RP11-1236K1.11, RP11-492L8.1, AL135842.1, RP1-202I21.3, RP11-564H18.1, KSR1P1, RPS27AP14, PRAMEF28P, RP6-166C19.12, RP6-166C19.13, RP6-166C19.15, RP6-166C19.16, RP6-166C19.19, RP6-166C19.21, RP11-568A7.1, AC009947.2, REXO1L4P,
RP11-932O9.3, SLC25A1P2, RP5-1014O16.9, AGPAT5P1, RP1-232L24.5, RP11-160K17.1, RP11-373F14.2, GU182353.5, RP11-167H9.1, AC007557.5, PLA2G12AP2, GU182355.5, RP11-657G5.2, ELOCP5, RP1-138A5.2, RP5-901A4.5, RP11-726G23.8, RP11-1437A8.7, RP11-23E10.7, ELOCP4, RP11-144A16.4, RP11-700E23.3, CTD-2194M22.1, RP1-209B9.2, AC004386.3,
RP1-107N3.2, USP9YP8, RP11-75A5.1, RP11-521D12.4, RP11-450H5.4, OR9G2P, GU182352.6, RP11-475F14.1, RP11-468N14.8, RP11-14J16.1, RP3-393B19.1, RP11-380I20.2, CTC-457E21.7, AC007274.5, ELOCP17, AC009518.3, RBM22P7, MTCO3P46, RP11-121C1.1, RP11-148O7.2, MTND5P22, RP13-359K18.1, TRIM60P10Y, WBP1LP5, RP4-667H12.4,
RP11-37O16.8, TAAR7P, AC006445.1, RCC2P2, ELOCP10, ELOCP34, IGHVIII-25-1, HLA-DQB3, CRPP1, MRPS17P3, HMGN1P34, RP11-484M3.5, ELOCP11, ELOCP16, MTND1P1, AC009121.1, RP11-510N19.3, DEFB117, HLA-N, AC007274.2, CTD-2331H12.9, RP5-1021I20.7, RP13-34L8.8, GS1-388B5.6, AL133475.1,
IGKV3-34, RP11-468N14.7, MTND4LP3, IGHD2OR15-2A, IGHD2OR15-2B, RP11-366N18.2, RP11-295P22.3, TSPY24P, HSPE1P24, CH17-184J24.3, CH17-184J24.4, CH17-220P3.1, CH17-220P3.2, CH17-220P3.3, MEF2AP1, REXO1L9P, GAPDHP53, CTA-21C21.1, RP11-575N15.1, RP11-1437A8.2, RP11-163O19.3, OR5AQ1P, ARL5AP1, AC073465.2, RP11-370P15.1,
REXO1L5P, RP11-468N14.3, RP11-147B8.3, RP4-655L22.5, RP1-302D9.5, RP3-380C13.2, FGFR3P1, RBMY2XP, RP11-598F17.2, KRTAP20-1, SLC24A2, OR7A18P, RP11-80F22.16, RP11-232A1.2, RP4-562D20.2, AC053503.2, RP1-300I2.3, LCE3B, AC010655.1, IGHVIII-5-1, MRPS16P3, RP11-1J4.1, RP11-317O24.3, CYP2C59P, ZYXP1,
OR5G1P, TEX28P1, TEX28P2, RP11-80N2.2, PHB1P14, RP11-114H7.3, NDUFA5P7, TSPY17P, GS1-466O4.3, RP11-955H22.2, LLNLF-136C3.1, RAB28P1, RP5-1068H6.1, AC007322.7, GU182339.6, RP11-809F4.4, RP11-2G1.3, RP11-111N20.4, RP11-320J16.1, RP11-278L15.4, RP11-488I4.2, RP11-758B24.1, AC103563.6, IGHVII-49-1, RP5-1014O16.1
